# MYOG_myocyte_mm9_1 (part 1 of 3)

Organism: Mus musculus (genes given as human orthologs)
Source: Harmonizome dataset ENCODE Transcription Factor Binding Site Profiles
Set type: transcription factor binding site profile
Association: gene-transcription factor binding site profile associations by binding of transcription factor near transcription start site of gene in cell line
Measurement: transcription factor DNA-binding by ChIP-seq

Genes (7139):
A4GALT, AAAS, AACS, AAGAB, AAK1, AAMDC, AANAT, AARS2, AASDH, AASDHPPT, AATF, ABCA2, ABCA3, ABCA5, ABCA8, ABCB10, ABCB4, ABCB6, ABCB8, ABCB9, ABCC1, ABCC10, ABCC5, ABCC9, ABCE1,
ABCF1, ABCF2, ABCG2, ABHD1, ABHD10, ABHD12, ABHD13, ABHD14A, ABHD14B, ABHD15, ABHD16A, ABHD17B, ABHD17C, ABHD2, ABHD6, ABHD8, ABI1, ABI2, ABLIM2, ABLIM3, ABRACL, ABRAXAS1, ABRAXAS2, ABT1, ABTB1,
ABTB2, ACAD10, ACAD11, ACAD9, ACADL, ACADS, ACADSB, ACADVL, ACAP2, ACAP3, ACAT1, ACAT2, ACBD3, ACBD4, ACBD5, ACBD6, ACD, ACER3, ACHE, ACKR3, ACLY, ACO1, ACO2, ACOT11, ACOT12,
ACOT13, ACOT2, ACOT7, ACOT9, ACP2, ACP4, ACSF3, ACSL1, ACSL3, ACSL4, ACSS2, ACSS3, ACTA1, ACTA2, ACTB, ACTC1, ACTG1, ACTL6A, ACTMAP, ACTN1, ACTN3, ACTN4, ACTR1A, ACTR1B, ACTR2,
ACTR3, ACVR1B, ACVR2A, ACVR2B, ACYP2, ADAM12, ADAM15, ADAM17, ADAM19, ADAM2, ADAM8, ADAM9, ADAMTS1, ADAMTS14, ADAMTS17, ADAMTS4, ADAMTS5, ADAMTS6, ADAMTS7, ADAMTSL2, ADAMTSL3, ADAMTSL5, ADARB1, ADAT2, ADAT3,
ADCK5, ADCY7, ADCY8, ADCY9, ADD1, ADD3, ADGRB2, ADGRE5, ADGRG1, ADGRG2, ADGRG3, ADGRG6, ADGRL1, ADGRL3, ADH5, ADI1, ADIPOR1, ADK, ADM2, ADNP, ADNP2, ADO, ADORA2B, ADPGK, ADPRH,
ADPRHL1, ADPRM, ADPRS, ADRA1B, ADRB2, ADRM1, ADSL, ADSS1, ADSS2, AEBP2, AFAP1, AFAP1L1, AFAP1L2, AFDN, AFF1, AFF4, AFG1L, AFG2A, AFG2B, AFG3L1P, AFG3L2, AFTPH, AGAP1, AGAP3, AGBL3,
AGFG1, AGK, AGL, AGO1, AGO2, AGO3, AGPAT1, AGPAT3, AGPAT5, AGPS, AGRN, AGTRAP, AHCTF1, AHCY, AHCYL1, AHDC1, AHI1, AHNAK, AHR, AHSA1, AHSA2P, AIF1L, AIG1, AIMP1, AIMP2,
AIP, AIRN, AJM1, AJUBA, AK1, AK3, AKAIN1, AKAP1, AKAP10, AKAP11, AKAP13, AKAP8L, AKAP9, AKIRIN1, AKNA, AKNAD1, AKR1B1, AKR1B10, AKR7A2, AKT1, AKT2, AKTIP, ALAD, ALAS1, ALCAM,
ALDH3A2, ALDH3B1, ALDH3B2, ALDH4A1, ALDH6A1, ALDH7A1, ALDOA, ALG1, ALG10B, ALG11, ALG12, ALG2, ALG3, ALG5, ALG6, ALKBH2, ALKBH3, ALKBH5, ALKBH7, ALMS1, ALPK3, ALPL, ALYREF, AMACR, AMD1,
AMD1P2, AMDHD1, AMDHD2, AMER1, AMH, AMIGO1, AMMECR1L, AMN1, AMOTL2, AMPD2, AMZ2, ANAPC10, ANAPC11, ANAPC13, ANAPC16, ANAPC2, ANAPC4, ANAPC5, ANGPT1, ANGPTL2, ANGPTL4, ANGPTL6, ANKEF1, ANKH, ANKHD1,
ANKIB1, ANKLE1, ANKLE2, ANKMY2, ANKRA2, ANKRD1, ANKRD10, ANKRD13C, ANKRD13D, ANKRD16, ANKRD2, ANKRD22, ANKRD23, ANKRD28, ANKRD33B, ANKRD34A, ANKRD37, ANKRD40, ANKRD44, ANKRD46, ANKRD49, ANKRD50, ANKRD52, ANKRD54, ANKRD6,
ANKRD63, ANKRD9, ANKS1A, ANKS3, ANLN, ANO10, ANO5, ANO7, ANO8, ANP32A, ANP32B, ANTKMT, ANTXR1, ANTXR2, ANXA5, ANXA6, ANXA7, ANXA9, AP1AR, AP1G1, AP1M1, AP1S2, AP2M1, AP3B1, AP3D1,
AP3M1, AP3S1, AP3S2, AP4B1, AP4M1, AP4S1, AP5B1, AP5M1, AP5S1, AP5Z1, APBA1, APBB1, APBB2, APBB3, APC, APEH, APEX1, API5, APLN, APLP2, APMAP, APOA5, APOBEC2, APOC2, APOLD1,
APOO, APP, APPBP2, APPL1, APPL2, APRT, AQP5, AR, ARAP1, ARAP2, ARB2A, ARC, AREG, ARF1, ARF3, ARF4, ARF5, ARF6, ARFGAP1, ARFGAP2, ARFGEF2, ARFIP1, ARFIP2, ARGLU1, ARHGAP10,
ARHGAP12, ARHGAP17, ARHGAP18, ARHGAP21, ARHGAP23, ARHGAP24, ARHGAP28, ARHGAP35, ARHGAP39, ARHGAP42, ARHGAP44, ARHGAP45, ARHGDIA, ARHGDIB, ARHGDIG, ARHGEF1, ARHGEF10, ARHGEF11, ARHGEF12, ARHGEF17, ARHGEF2, ARHGEF25, ARHGEF28, ARHGEF3, ARHGEF37,
ARHGEF39, ARHGEF4, ARHGEF40, ARID1A, ARID1B, ARID2, ARID3A, ARID4A, ARID5A, ARID5B, ARIH1, ARK2C, ARK2N, ARL10, ARL14EP, ARL14EPL, ARL15, ARL16, ARL2, ARL4A, ARL4C, ARL4D, ARL5A, ARL5B, ARL5C,
ARL6, ARL6IP5, ARL8A, ARL8B, ARMC5, ARMC6, ARMC8, ARMC9, ARMCX1, ARMCX6, ARMH3, ARNT, ARPC2, ARPC4, ARPC5L, ARRB1, ARRB2, ARRDC1, ARRDC2, ARSA, ARSB, ARSJ, ART1, ART5, ARTN,
ARV1, ARVCF, ASAH1, ASAP1, ASAP3, ASB10, ASB15, ASB16, ASB2, ASB3, ASB5, ASB6, ASB7, ASCC1, ASCC2, ASCC3, ASCL5, ASF1A, ASF1B, ASIC3, ASIC4, ASNS, ASNSD1, ASPDH, ASPG,
ASPH, ASPHD1, ASPSCR1, ASS1, ASTL, ASXL2, ATAD2, ATAD2B, ATAD3A, ATAT1, ATE1, ATF1, ATF3, ATF4, ATF5, ATF6, ATF6B, ATF7, ATF7IP, ATG10, ATG101, ATG12, ATG13, ATG16L2, ATG3,
ATG4B, ATG4C, ATG5, ATG7, ATG9B, ATIC, ATL1, ATL2, ATL3, ATM, ATMIN, ATOH8, ATOX1, ATP10A, ATP10D, ATP11A, ATP11B, ATP13A2, ATP13A3, ATP1A1, ATP1A2, ATP1B1, ATP1B2, ATP1B3, ATP2A1,
ATP2A2, ATP2A3, ATP2B1, ATP5F1B, ATP5F1C, ATP5F1D, ATP5MC1, ATP5MC2, ATP5ME, ATP5MJ, ATP5PB, ATP6AP2, ATP6V0A1, ATP6V0B, ATP6V0D1, ATP6V0E1, ATP6V0E2, ATP6V1A, ATP6V1C1, ATP6V1D, ATP6V1E1, ATP6V1E2, ATP6V1F, ATP6V1G1, ATP6V1G2,
ATP6V1H, ATP7A, ATP7B, ATP8B1, ATP9B, ATPAF1, ATPAF2, ATPSCKMT, ATR, ATRAID, ATRN, ATRNL1, ATXN1, ATXN10, ATXN2, ATXN2L, ATXN7, ATXN7L1, ATXN7L2, ATXN7L3, ATXN7L3B, AUH, AUP1, AURKA, AURKAIP1,
AVEN, AVL9, AVPI1, AVPR1A, AXIN1, AXL, AZI2, AZIN1, B3GALNT2, B3GALT4, B3GALT6, B3GAT2, B3GLCT, B3GNT1, B3GNT2, B3GNT7, B3GNT9, B4GALNT1, B4GALNT2, B4GALT1, B4GALT2, B4GALT4, B4GALT5, B4GALT6, B4GALT7,
B9D1, BAALC, BACC1, BACE1, BACH1, BACH2, BAG1, BAG2, BAG4, BAG5, BAHCC1, BAHD1, BAIAP2, BAIAP2L1, BAK1, BAMBI, BANF1, BANP, BAP1, BARD1, BARHL1, BASP1, BAX, BAZ1B, BAZ2A,
BBC3, BBIP1, BBLN, BBS12, BBS2, BBS5, BCAP29, BCAR1, BCAR3, BCAT1, BCAT2, BCCIP, BCL10, BCL2L1, BCL2L11, BCL2L12, BCL2L13, BCL6, BCL7A, BCL7C, BCL9L, BCOR, BCR, BECN1, BEND3,
BEND6, BEST2, BET1, BET1L, BEX1, BFAR, BFSP2, BGN, BHLHE40, BHLHE41, BICD1, BICDL1, BICRA, BID, BIK, BIN1, BIN2, BIN3, BIRC2, BIRC5, BIRC6, BLCAP, BLNK, BLOC1S1, BLOC1S5,
BLOC1S6, BLTP1, BMF, BMI1, BMP2K, BMP8A, BMPER, BMPR1A, BMPR2, BMS1, BNC2, BNIP2, BNIP3L, BOC, BOD1L1, BOK, BOLA1, BOLA3, BOP1, BORCS5, BORCS6, BPHL, BPI, BPNT1, BPNT2,
BPTF, BRAF, BRAP, BRCA2, BRD1, BRD10, BRD2, BRD3, BRD4, BRD7, BRD9, BRF1, BRICD5, BRIX1, BRK1, BRMS1, BRMS1L, BRPF1, BSG, BST2, BTAF1, BTBD10, BTBD17, BTBD19, BTBD2,
BTBD3, BTBD6, BTBD8, BTBD9, BTF3L4, BTG1, BTG2, BTRC, BZW2, C10orf105, C10orf88, C11orf24, C11orf58, C11orf71, C11orf86, C11orf91, C11orf96, C12orf42, C15orf40, C15orf61, C15orf62, C16orf54, C16orf90, C17orf100, C17orf58,
C17orf75, C18ORF21, C18orf54, C19orf25, C19orf47, C1D, C1GALT1, C1GALT1C1, C1orf174, C1orf198, C1orf74, C1QBP, C1QL3, C1QTNF3, C20orf173, C21orf91, C22orf23, C2CD3, C2CD4A, C2CD4C, C2CD5, C2orf69, C2orf72, C2orf76, C3orf38,
C3orf70, C4orf33, C4orf46, C5AR2, C5orf15, C5orf22, C5orf24, C5orf52, C6orf120, C6orf136, C6orf47, C6orf89, C7orf25, C8orf33, C8orf58, C8orf76, C8orf82, C9orf40, C9orf43, C9orf72, C9orf78, C9orf85, CA13, CA2, CA5B,
CA8, CAAP1, CAB39, CABLES1, CABLES2, CABP1, CACNA1S, CACNA2D1, CACNB1, CACNB3, CACNG1, CACNG2, CACNG6, CACTIN, CACUL1, CACYBP, CAD, CADM1, CAGE1, CALCOCO1, CALD1, CALM1, CALM2, CALM3, CALML4,
CALR, CALU, CALY, CAMK1, CAMK1G, CAMK2D, CAMK2N2, CAMKK1, CAMKK2, CAMKMT, CAMSAP1, CAMTA2, CAND1, CAND2, CANX, CAP1, CAP2, CAPN1, CAPN2, CAPN7, CAPNS1, CAPRIN1, CAPZA1, CAPZA2, CAPZB,
CARD10, CARD19, CARF, CARM1, CARNS1, CASC3, CASD1, CASK, CASKIN2, CASP2, CASP3, CASP9, CASQ1, CASQ2, CAST, CASTOR2, CASZ1, CAT, CATSPER2, CATSPERD, CAV1, CAV2, CAV3, CAVIN1, CAVIN2,
CAVIN3, CAVIN4, CBARP, CBFA2T3, CBLB, CBLL1, CBR3, CBX2, CBX3, CBX4, CBX5, CBX6, CBX7, CBX8, CC2D1B, CCAR1, CCAR2, CCBE1, CCDC107, CCDC122, CCDC124, CCDC126, CCDC127, CCDC134, CCDC137,
CCDC141, CCDC142, CCDC148, CCDC15, CCDC157, CCDC162P, CCDC166, CCDC181, CCDC191, CCDC24, CCDC25, CCDC38, CCDC43, CCDC50, CCDC57, CCDC59, CCDC6, CCDC62, CCDC71L, CCDC77, CCDC8, CCDC85B, CCDC87, CCDC88A, CCDC88B,
CCDC88C, CCDC9, CCDC91, CCDC92, CCDC9B, CCIN, CCL25, CCN1, CCN2, CCN4, CCN5, CCNB1, CCNC, CCND3, CCNDBP1, CCNE2, CCNG2, CCNH, CCNI, CCNJ, CCNL1, CCNL2, CCNO, CCNQP1, CCNT1,
CCNT2, CCNY, CCPG1, CCR10, CCS, CCSAP, CCSER2, CCT4, CCT5, CCT6A, CCT7, CCT8, CD109, CD14, CD164, CD248, CD27, CD276, CD2AP, CD300A, CD44, CD47, CD55, CD63, CD68,
CD7, CD72, CD81, CD82, CD9, CDADC1, CDAN1, CDC123, CDC14A, CDC16, CDC23, CDC25A, CDC25B, CDC34, CDC37, CDC40, CDC42, CDC42BPA, CDC42BPB, CDC42BPG, CDC42EP1, CDC42EP3, CDC42EP4, CDC42SE1, CDC42SE2,
CDC7, CDC73, CDCA2, CDCA5, CDCP2, CDH13, CDH15, CDH2, CDIP1, CDIPT, CDK10, CDK11B, CDK12, CDK13, CDK14, CDK16, CDK17, CDK18, CDK19, CDK2, CDK20, CDK2AP2, CDK4, CDK5, CDK5R1,
CDK5R2, CDK5RAP1, CDK5RAP3, CDK6, CDK7, CDK8, CDK9, CDKL2, CDKL3, CDKL5, CDKN1B, CDKN2AIP, CDKN2C, CDPF1, CDR2L, CDRT4, CDS2, CDSN, CDT1, CDV3, CEBPA, CEBPB, CEBPD, CEBPG, CEBPZ,
CECR2, CELA1, CELA3B, CELF1, CELF6, CEMIP2, CEND1, CENPB, CENPC, CENPI, CENPM, CENPN, CENPO, CENPS, CENPT, CENPU, CENPW, CEP104, CEP120, CEP131, CEP152, CEP250, CEP295, CEP350, CEP57,
CEP57L1, CEP63, CEP68, CEP70, CEP72, CEP78, CEP85L, CEP95, CEPT1, CERCAM, CERK, CERS1, CERS2, CERS3, CERS5, CERT1, CFAP184, CFAP20, CFAP210, CFAP298, CFAP52, CFAP58, CFAP96, CFAP97D1, CFL1,
CFL2, CGNL1, CGREF1, CGRRF1, CHAC1, CHAD, CHAMP1, CHCHD1, CHCHD10, CHCHD3, CHCHD4, CHCHD5, CHCHD6, CHCHD7, CHD1, CHD1L, CHD3, CHD4, CHD7, CHD9, CHEK1, CHERP, CHFR, CHGB, CHIC2,
CHID1, CHKA, CHKB, CHLSN, CHMP2A, CHMP3, CHMP4B, CHMP5, CHMP6, CHMP7, CHN1, CHORDC1, CHPF, CHRAC1, CHRD, CHRM4, CHRNA1, CHRNB1, CHRND, CHRNG, CHST11, CHST15, CHST3, CHSY1, CHSY3,
CHTOP, CHUK, CIAO1, CIAO2A, CIAO3, CIAPIN1, CIART, CIB1, CILK1, CIMAP1C, CIP2A, CIPC, CIRBP, CIROZ, CISD1, CISD2, CISD3, CITED1, CITED2, CIZ1, CKAP4, CKLF, CKM, CKS2, CLASRP,
CLBA1, CLCC1, CLCN2, CLCN3, CLCN4, CLCN7, CLCNKA, CLDN12, CLDN20, CLDN23, CLDN5, CLDN6, CLEC2D, CLEC2L, CLHC1, CLIC1, CLIC3, CLIC4, CLIC5, CLINT1, CLIP1, CLIP3, CLK4, CLMB, CLN6,
CLN8, CLPB, CLPP, CLPSL2, CLPTM1L, CLTA, CLTB, CLTC, CLU, CLUH, CLYBL, CMAS, CMBL, CMC2, CMIP, CMPK1, CMPK2, CMSS1, CMTM5, CMTM6, CMTM7, CMTR1, CMTR2, CNBD2, CNBP,
CNIH1, CNIH3, CNKSR3, CNN2, CNN3, CNNM2, CNNM3, CNNM4, CNOT10, CNOT11, CNOT12, CNOT2, CNOT6, CNOT8, CNPPD1, CNPY2, CNPY3, CNR1, CNST, CNTROB, COA6, COA7, COA8, COBL, COBLL1,
COG2, COG3, COG5, COG6, COG7, COIL, COL11A2, COL12A1, COL16A1, COL18A1, COL24A1, COL4A1, COL4A2, COL5A1, COL6A2, COLGALT1, COMMD1, COMMD10, COMMD2, COMMD3, COMMD5, COMMD7, COMMD9, COMP, COMT,
COMTD1, COP1, COPB1, COPG1, COPG2, COPRS, COPS4, COPS5, COPS6, COPS7A, COPS7B, COPS8, COPZ1, COQ10A, COQ10B, COQ2, COQ4, COQ5, COQ8A, COQ8B, COQ9, CORO1C, CORO2B, CORO6, CORO7,
COX14, COX15, COX16, COX17, COX18, COX19, COX20, COX4I1, COX5A, COX6A2, COX6C, COX7A1, COX7A2, COX7A2L, COX8BP, COXFA4, COXFA4L2, CPA1, CPAP, CPE, CPEB2, CPEB4, CPED1, CPLANE1, CPLX2,
CPLX3, CPNE2, CPNE3, CPNE5, CPNE8, CPOX, CPPED1, CPQ, CPSF1, CPSF2, CPSF3, CPSF6, CPSF7, CPT1A, CR1L, CRABP2, CRADD, CRAMP1, CRAT, CRB3, CRBN, CRCT1, CREB1, CREB3, CREBBP,
CREBL2, CRELD1, CRELD2, CRH, CRIM1, CRIP1, CRIP2, CRK, CRKL, CRLS1, CROCC, CRTAP, CRTC1, CRTC2, CRTC3, CRY1, CRY2, CRYAB, CRYBA4, CRYBB1, CRYBG1, CRYL1, CRYM, CRYZ, CRYZL1,
CS, CSDC2, CSDE1, CSE1L, CSF1, CSGALNACT1, CSGALNACT2, CSK, CSNK1A1, CSNK1D, CSNK1G2, CSNK1G3, CSNK2A1, CSPP1, CSRNP1, CSRNP2, CSRP1, CST3, CST6, CSTF1, CSTF2, CTBP1, CTBP2, CTBS, CTCF,
CTDP1, CTDSP1, CTDSP2, CTDSPL, CTDSPL2, CTF1, CTH, CTHRC1, CTIF, CTNNA1, CTNNA3, CTNNB1, CTPS1, CTR9, CTRB1, CTSB, CTSD, CTSZ, CTTN, CTU2, CTXN1, CTXN3, CUEDC1, CUL4A, CUL5,
CUL7, CUTA, CUTC, CUX1, CWC25, CWC27, CX3CL1, CXCL12, CXCL17, CXXC1, CXXC5, CYB5B, CYB5D1, CYB5D2, CYB5R1, CYB5R3, CYC1, CYFIP1, CYGB, CYLD, CYP1B1, CYP20A1, CYP2U1, CYP46A1, CYP51A1,
CYP8B1, CYREN, CYRIB, CYSTM1, CYTH1, CYTH3, CZIB, DAAM1, DACT2, DACT3, DAG1, DAGLA, DAGLB, DALRD3, DAND5, DAP, DAP3, DAPK2, DAZAP1, DAZAP2, DBF4, DBI, DBN1, DBNDD1, DBNDD2,
DBNL, DBP, DBR1, DCAF1, DCAF10, DCAF13, DCAF5, DCAF6, DCAF8, DCAKD, DCDC2C, DCLK1, DCLRE1A, DCLRE1B, DCLRE1C, DCP1A, DCP1B, DCPH1, DCPS, DCTN1, DCTN2, DCTN6, DCUN1D2, DDAH1, DDAH2,
DDB1, DDHD1, DDHD2, DDI2, DDIAS, DDIT3, DDIT4, DDN, DDOST, DDR1, DDRGK1, DDX17, DDX18, DDX19A, DDX20, DDX21, DDX23, DDX24, DDX27, DDX28, DDX31, DDX39B, DDX3X, DDX41, DDX46,
DDX5, DDX50, DDX51, DDX54, DDX55, DDX56, DDX59, DDX6, DEAF1, DECR2, DEDD, DEDD2, DEF6, DEF8, DEGS1, DELE1, DENND10, DENND11, DENND1A, DENND1B, DENND2A, DENND2B, DENND3, DENND4A, DENND4B,
DENND4C, DENND5A, DENND6A, DENND6B, DENR, DEPP1, DEPTOR, DERL1, DES, DESI1, DEXI, DFFB, DGAT1, DGAT2, DGCR2, DGCR8, DGKA, DGKD, DGKE, DGKH, DGKZ, DGUOK, DHCR24, DHODH, DHPS,
DHRS1, DHRS11, DHRS13, DHRS3, DHRS7, DHRS7C, DHX16, DHX30, DHX32, DHX33, DHX34, DHX40, DHX8, DHX9, DIABLO, DIAPH1, DIDO1, DIMT1, DIP2A, DIP2B, DIP2C, DIPK2A, DIRAS2, DIS3L, DIS3L2,
DISP2, DIXDC1, DLAT, DLD, DLEU2, DLEU7, DLG1, DLG5, DLGAP4, DLK2, DLL1, DLL4, DLST, DLX4, DMAC2L, DMAP1, DMP1, DMPK, DMRT2, DMRT3, DMTF1, DMWD, DMXL1, DNAAF1, DNAAF11,
DNAAF2, DNAAF5, DNAAF9, DNAH2, DNAI1, DNAI7, DNAJA1, DNAJA2, DNAJB1, DNAJB12, DNAJB14, DNAJB2, DNAJB5, DNAJB6, DNAJB9, DNAJC1, DNAJC10, DNAJC11, DNAJC13, DNAJC14, DNAJC15, DNAJC16, DNAJC17, DNAJC19, DNAJC2,
DNAJC21, DNAJC24, DNAJC25, DNAJC3, DNAJC4, DNAJC5, DNAJC7, DNAJC9, DNAL4, DNALI1, DNASE1L3, DNER, DNLZ, DNM1L, DNM2, DNMBP, DNMT3A, DNMT3B, DNPEP, DNPH1, DNTTIP1, DNTTIP2, DOC2A, DOC2B, DOCK4,
DOCK5, DOCK6, DOCK7, DOCK8, DOCK9, DOHH, DOK1, DOK3, DOK7, DOLK, DONSON, DOP1B, DORIP1, DOT1L, DPAGT1, DPCD, DPH5, DPH6, DPH7, DPM1, DPP3, DPP9, DPY19L1, DPY19L3, DPY19L4,
DPYSL2, DPYSL3, DR1, DRAM2, DRAXIN, DRC10, DRC11, DRC12, DRC3, DRC8, DRC9, DRD4, DRG1, DRG2, DROSHA, DSCC1, DSCR8, DSE, DST, DSTN, DSTYK, DTD1, DTD2, DTL, DTNA,
DTWD1, DTWD2, DTX4, DTYMK, DUOX1, DUOX2, DUOXA2, DUS1L, DUS2, DUS3L, DUS4L, DUSP1, DUSP10, DUSP11, DUSP12, DUSP13B, DUSP14, DUSP18, DUSP2, DUSP23, DUSP28, DUSP3, DUSP4, DUSP5, DUSP6,
DUSP7, DUT, DVL1, DVL2, DVL3, DYM, DYNC1H1, DYNC1I1, DYNC1LI1, DYNC1LI2, DYNC2I2, DYNLL1, DYNLRB1, DYNLT4, DYRK1A, DYRK1B, DYRK2, DYRK3, DYSF, DZIP3, E2F1, E2F2, E2F3, E2F4, E2F5,
E4F1, EAF1, EAPP, EARS2, EBAG9, EBF1, EBPL, ECE2, ECHDC1, ECHDC3, ECI1, ECPAS, ECT2, ECT2L, EDA2R, EDC4, EDEM1, EDEM2, EDEM3, EDF1, EDRF1, EEA1, EED, EEF1A1, EEF1AKMT2,
EEF1AKMT3, EEF1D, EEF2, EEF2K, EEF2KMT, EEFSEC, EEIG1, EEIG2, EEPD1, EFCAB14, EFCAB8, EFEMP2, EFHC1, EFHD2, EFNB2, EFR3A, EGLN1, EGLN3, EGR2, EHBP1, EHBP1L1, EHD1, EHD2, EHD3, EHD4,
EHMT1, EHMT2, EI24, EID1, EIF1AD, EIF1AX, EIF1B, EIF2AK3, EIF2AK4, EIF2B1, EIF2B3, EIF2B4, EIF2B5, EIF2D, EIF2S1, EIF3A, EIF3C, EIF3D, EIF3E, EIF3H, EIF3I, EIF3J, EIF3K, EIF4A1, EIF4A2,
EIF4A3, EIF4B, EIF4E, EIF4E2, EIF4E3, EIF4EBP1, EIF4ENIF1, EIF4G1, EIF4G2, EIF4G3, EIF4H, EIF5, EIF5B, EIPR1, ELAC1, ELAC2, ELAVL1, ELF1, ELK4, ELL2, ELMO2, ELMOD2, ELOA, ELOVL1, ELOVL5,
ELP1, ELP2, EMC1, EMC2, EMC3, EMC7, EMC8, EME2, EMID1, EML1, EML5, EML6, EMP1, EMP2, EMP3, ENAH, ENC1, ENDOD1, ENDOG, ENDOV, ENGASE, ENHO, ENKUR, ENO3, ENO4,
ENOPH1, ENOX1, ENPP4, ENTPD4, ENTPD6, ENTR1, ENTREP3, ENY2, EOGT, EP300, EP400, EPB41L1, EPB41L2, EPB41L4A, EPB41L4B, EPB41L5, EPC2, EPCIP, EPG5, EPHA2, EPHA7, EPHB2, EPHB3, EPM2AIP1, EPN2,
EPOR, EPPK1, EPRS1, EPS15, EPS15L1, EPS8L2, ERAL1, ERAP1, ERBB2, ERBB3, ERBIN, ERC1, ERCC1, ERCC4, ERCC5, ERCC6L2, ERF, ERFE, ERG28, ERGIC1, ERGIC2, ERGIC3, ERH, ERI3, ERICH1,
ERICH6, ERLEC1, ERLIN1, ERLIN2, ERLN, ERMP1, ERN1, ERO1A, ERP29, ERP44, ERRFI1, ESCO1, ESF1, ESPL1, ESPNL, ESRP2, ESRRA, ESYT1, ESYT2, ETAA1, ETF1, ETFA, ETFB, ETFBKMT, ETFDH,
ETFRF1, ETNK1, ETS1, ETS2, ETV4, ETV5, ETV6, EVA1C, EVL, EWSR1, EXD2, EXO5, EXOC2, EXOC3L1, EXOC3L4, EXOC4, EXOC5, EXOC6, EXOC6B, EXOC8, EXOSC1, EXOSC10, EXOSC3, EXOSC4, EXOSC7,
EXOSC8, EXOSC9, EXT1, EXT2, EYA1, EYA3, EYA4, EZH2, F2, F2R, F2RL1, F2RL3, F8A1, FAAP100, FABP3, FABP5, FADD, FADS2, FADS3, FAF1, FAHD1, FAHD2A, FAIM, FAM110A, FAM110B,
FAM117A, FAM117B, FAM120A, FAM120AOS, FAM120C, FAM131C, FAM133B, FAM13B, FAM13C, FAM162A, FAM167B, FAM168B, FAM171A2, FAM174A, FAM174C, FAM193A, FAM193B, FAM204A, FAM20A, FAM20B, FAM20C, FAM216A, FAM219A, FAM219B, FAM221A,
FAM222A, FAM222B, FAM241A, FAM3C, FAM43A, FAM53A, FAM53B, FAM53C, FAM76B, FAM78A, FAM89B, FAM91A1, FANCC, FANCD2, FANCF, FANCM, FANK1, FARP1, FARP2, FARS2, FARSA, FARSB, FASN, FASTK, FASTKD4,
FAU, FBH1, FBL, FBLIM1, FBLN1, FBLN5, FBLN7, FBN1, FBP2, FBRSL1, FBXL14, FBXL15, FBXL16, FBXL17, FBXL18, FBXL19, FBXL2, FBXL20, FBXL22, FBXL6, FBXL7, FBXL8, FBXL9P, FBXO11, FBXO17,
FBXO21, FBXO22, FBXO27, FBXO28, FBXO30, FBXO31, FBXO32, FBXO33, FBXO34, FBXO36, FBXO4, FBXO42, FBXO45, FBXO6, FBXO7, FBXO9, FBXW11, FBXW4, FBXW7, FBXW8, FCGRT, FCHO2, FCHSD2, FDFT1, FDPS,
FDX2, FECH, FEM1A, FEM1B, FEM1C, FERMT2, FERRY3, FGD4, FGD6, FGF11, FGF18, FGF21, FGF9, FGFR1, FGFR1OP2, FGFR3, FGGY, FHIP1B, FHIP2A, FHL1, FHL2, FHL3, FHOD1, FHOD3, FIGN,
FIGNL1, FILIP1, FIP1L1, FIRRM, FITM1, FITM2, FKBP10, FKBP11, FKBP1A, FKBP2, FKBP3, FKBP4, FKBP5, FKBPL, FLCN, FLII, FLNB, FLNC, FLOT1, FLRT2, FLT1, FLT3LG, FLVCR1, FLYWCH1, FMN1,
FMNL2, FMNL3, FN3K, FN3KRP, FNDC10, FNDC3A, FNDC3B, FNDC5, FNIP1, FNTA, FNTB, FOCAD, FOS, FOSL1, FOSL2, FOXB2, FOXC1, FOXC2, FOXD1, FOXD2, FOXF2, FOXJ1, FOXJ3, FOXK1, FOXN2,
FOXO3, FOXO6, FOXP4, FOXQ1, FOXRED2, FOXS1, FPGS, FPGT, FRA10AC1, FRAT2, FRMD6, FRMPD1, FRS3, FSAF1, FSCN1, FSCN2, FSD2, FST, FTH1, FTL, FTO, FUBP3, FUNDC2, FUS, FUT1,
FUT8, FXN, FXR1, FYN, FYRD1, FYTTD1, FZD1, FZD2, FZD3, FZD4, FZD5, FZD6, FZD7, FZD9, FZR1, G0S2, G2E3, G3BP1, G3BP2, GAA, GAB1, GAB2, GABARAPL2, GABPB1, GABPB2,
GABRB2, GADD45B, GADD45G, GADD45GIP1, GAK, GALC, GALE, GALK1, GALNS, GALNT10, GALNT11, GALNT18, GALNT2, GALNT4, GALNT6, GALR3, GAMT, GAN, GAPDH, GAPVD1, GAR1, GAREM1, GARIN2, GARS1, GAS1,
GAS2, GAS2L1, GATA2, GATA3, GATAD2A, GATC, GATD1, GATM, GBE1, GCA, GCAT, GCDH, GCH1, GCLC, GCLM, GCN1, GCNT4, GCSH, GDF1, GDF11, GDF15, GDI1, GDPD1, GDPD5, GDPGP1,
GEM, GEMIN4, GEMIN5, GEMIN7, GEN1, GET1, GET3, GET4, GFER, GFI1, GFOD1, GFOD2, GFPT1, GFRA1, GFRA4, GGA1, GGA2, GGA3, GGACT, GGCT, GGCX, GGNBP2, GGT5, GGT7, GGTA1P,
GHITM, GHR, GHRL, GID4, GIGYF2, GIN1, GINS1, GINS3, GIPC3, GIT1, GJA4, GJD3, GJD4, GK5, GKAP1, GLB1, GLE1, GLG1, GLI3, GLIPR2, GLIS2, GLIS3, GLO1, GLOD4, GLRA1,
GLRB, GLRX, GLRX3, GLS, GLT8D2, GLTP, GLUD1, GLUL, GLYR1, GM2A, GMCL1, GMFB, GMIP, GMPPB, GMPR, GNA11, GNA13, GNAI1, GNAI2, GNAQ, GNAZ, GNB1, GNB1L, GNB2, GNB3,
GNB5, GNE, GNG10, GNG12, GNG4, GNG5, GNL1, GNL2, GNL3, GNPAT, GNPDA1, GNPNAT1, GNPTAB, GNS, GOLGA1, GOLGA3, GOLGA4, GOLGA5, GOLGA7, GOLIM4, GOLPH3, GON7, GOPC, GORASP1, GORASP2
